Compound: clarithromycin
Species: Homo sapiens
Database: DSigDB
Evidence: approved drug, ChEMBL activity

Targets (5):
- CYP2C9 (cytochrome P450 family 2 subfamily C member 9)
- CYP1A2 (cytochrome P450 family 1 subfamily A member 2)
- CYP2D6 (cytochrome P450 family 2 subfamily D member 6 (gene/pseudogene))
- F2RL1 (F2R like trypsin receptor 1)
- CYP2C19 (cytochrome P450 family 2 subfamily C member 19)
